Organism: Aspergillus nidulans FGSC A4
Source: Gene Ontology annotations
Aspect: biological process
Evidence codes: IBA biological aspect of ancestor; IEA electronic annotation

Genes annotated directly (2):
- ANIA_03724 (uncharacterized protein): involved in, IBA; IEA
- ANIA_06187 (uncharacterized protein): involved in, IEA

Genes annotated directly: involved in, IBA (7):
ANIA_01005 ANIA_02176 ANIA_04085 ANIA_04867 ANIA_05873 ANIA_08120 eb1

Further genes annotated to more specific terms (9):
ANIA_10137 bimC ANIA_02128 klpA stu1 benA ANIA_05403 mipA AN1361

GO term: spindle assembly
The aggregation, arrangement and bonding together of a set of components to form the spindle, the array of microtubules and associated molecules that serves to move duplicated chromosomes apart.
Identifier: GO:0051225
Synonyms: bipolar spindle biosynthesis; bipolar spindle formation; spindle biosynthesis; spindle formation
Parent terms: is a spindle organization; is a membraneless organelle assembly; part of chromosome segregation
Child terms with annotated genes: spindle midzone assembly (4); meiotic spindle assembly (1); mitotic spindle assembly (10)
